# autosomal recessive intellectual developmental disorder 1

Organism: Danio rerio
Source: Alliance of Genome Resources disease annotations
Evidence codes: IEA electronic annotation

An autosomal recessive intellectual developmental disorder that has material basis in homozygous mutation in the gene encoding neurotrypsin (PRSS12) on chromosome 4q25.

Associated genes (1):
- prss12 (serine protease 12): implicated via orthology, IEA based on PRSS12 (Hsa)

Identifier: DOID:0081177
Synonyms: intellectual disability, autosomal recessive 1; mental retardation, autosomal recessive 1; MRT1
Parent terms: is a autosomal recessive intellectual developmental disorder
